axon extension involved in axon guidance
Caenorhabditis elegans, Gene Ontology annotations

The long distance growth of a single cell process, that is involved in the migration of an axon growth cone, where the migration is directed to a specific target site by a combination of attractive and repulsive cues.

Identifier: GO:0048846
Parent terms: is a axon extension; part of axon guidance
Aspect: biological process
Evidence codes: IBA biological aspect of ancestor; IEA electronic annotation; IGI genetic interaction; IMP mutant phenotype

Genes annotated directly (8):
- enu-3.1 (ENhancer of Uncoordination): involved in, IMP PMID:21295567; IBA
- pink-1 (Serine/threonine-protein kinase pink-1, mitochondrial): involved in, IGI with lrk-1 PMID:19251702; IMP PMID:19251702
- mig-2 (Ras-related C3 botulinum toxin substrate 1;Signal recognition particle protein): involved in, IGI with ced-10 PMID:16204220
- unc-130 (Forkhead box protein unc-130): involved in, IMP PMID:15979604
- rac-2 (Ras-related protein rac-2): involved in, IGI with ced-10 PMID:16204220; IEA
- lrk-1 (Leucine-rich repeat serine/threonine-protein kinase 1): involved in, IGI with pink-1 PMID:19251702
- dgn-1 (Dystroglycan 1): involved in, IMP PMID:16611689
- ced-10 (Ras-related protein ced-10): involved in, IGI with mig-2 PMID:16204220; IGI with rac-2 PMID:16204220; IEA

Genes annotated directly: involved in, IBA (4):
- enu-3.2 (ENhancer of Uncoordination)
- enu-3.3 (ENhancer of Uncoordination)
- enu-3.5 (ENhancer of Uncoordination)
- enu-3.6 (ENhancer of Uncoordination)
